Organism: Homo sapiens
Source: Gene Ontology annotations
Aspect: biological process
Evidence codes: ISS sequence or structural similarity

Genes annotated directly (1):
- RALB (RAS like proto-oncogene B): involved in, ISS

GO term: regulation of exocyst localization
Any process that modulates the localization of exocysts. An exocyst is a protein complex peripherally associated with the plasma membrane that determines where vesicles dock and fuse.
Identifier: GO:0060178
Synonyms: regulation of exocyst localisation
Parent terms: is a regulation of localization
Regulates: regulates exocyst localization
